GO term: melanin biosynthetic process
Species: Xenopus tropicalis
Database: Gene Ontology annotations
Description: The chemical reactions and pathways resulting in the formation of melanins, pigments largely of animal origin. High molecular weight polymers of indole quinone, they are irregular polymeric structures and are divided into three groups: allomelanins in the plant kingdom and eumelanins and phaeomelanins in the animal kingdom.
Identifier: GO:0042438
Synonyms: melanin anabolism; melanin biosynthesis; melanin formation; melanin synthesis
Parent terms: is a melanin metabolic process; is a secondary metabolite biosynthetic process; is a pigment biosynthetic process; is a phenol-containing compound biosynthetic process
Child terms with annotated genes: melanin biosynthetic process from tyrosine (2)
Aspect: biological process
Evidence codes: IBA biological aspect of ancestor; IEA electronic annotation

Genes annotated directly (2):
- tyr (tyrosinase): acts upstream of or within, IEA | involved in, IBA
- tyrp1 (tyrosinase-related protein 1): acts upstream of or within, IEA

Genes annotated directly: involved in, IBA (4):
- LOC100486242 (tyrosinase-like)
- LOC100492641 (tyrosinase-like)
- mc1r (melanocortin 1 receptor)
- oca2 (oculocutaneous albinism II)

Further genes annotated to more specific terms (2):
- dct (dopachrome tautomerase)
- slc45a2 (solute carrier family 45 member 2)
